# miR-324-5p

Organism: Homo sapiens
Source: TargetScan Human 7.2
Method: predicted from conserved seed matches in 3' UTRs; 8mer sites are usually the strongest, then 7mer-m8 and 7mer-A1

Predicted targets whose best site is 7mer-a1 (31):
- SETBP1 (SET binding protein 1)
- TBC1D16 (TBC1 domain family member 16)
- ITGA9 (integrin subunit alpha 9)
- CLCN4 (Cl-/H+ antiporter 4)
- UBE2F (ubiquitin conjugating enzyme E2 F (putative))
- CDC42BPA (CDC42 binding protein kinase alpha)
- PPTC7 (protein phosphatase targeting COQ7)
- INSIG2 (insulin induced gene 2)
- NRG2 (neuregulin 2)
- RNF169 (ring finger protein 169)
- EYA4 (EYA transcriptional coactivator and phosphatase 4)
- PTPN4 (protein tyrosine phosphatase non-receptor type 4)
- RBM38 (RNA binding motif protein 38)
- CNOT2 (CCR4-NOT transcription complex subunit 2)
- C3orf18 (chromosome 3 open reading frame 18)
- GDF6 (growth differentiation factor 6)
- KAZN (kazrin, periplakin interacting protein)
- FBXL2 (F-box and leucine rich repeat protein 2)
- HMGB3 (high mobility group box 3)
- CHMP4C (charged multivesicular body protein 4C)
- MMP19 (matrix metallopeptidase 19)
- PLPP3 (phospholipid phosphatase 3)
- FYTTD1 (forty-two-three domain containing 1)
- ZC3H4 (zinc finger CCCH-type containing 4)
- CHIC1 (cysteine rich hydrophobic domain 1)
- SBNO1 (strawberry notch homolog 1)
- HNRNPA3 (heterogeneous nuclear ribonucleoprotein A3)
- RAP1A (RAP1A, member of RAS oncogene family)
- ATG9B (autophagy related 9B)
- CHD1 (chromodomain helicase DNA binding protein 1)
- LDLRAD4 (low density lipoprotein receptor class A domain containing 4)

Predicted targets whose best site is 7mer-m8 (64):
- AC011484.1
- AMER1 (APC membrane recruitment protein 1)
- APOLD1 (apolipoprotein L domain containing 1)
- APP (amyloid beta precursor protein)
- ARHGAP19-SLIT1 (ARHGAP19-SLIT1 readthrough (NMD candidate))
- ARHGAP36 (Rho GTPase activating protein 36)
- CAMKV (CaM kinase like vesicle associated)
- CCM2L (CCM2 like scaffold protein)
- CCNT1 (cyclin T1)
- CDK16 (cyclin dependent kinase 16)
- CRACDL (CRACD like)
- CTDNEP1 (CTD nuclear envelope phosphatase 1)
- DGCR2 (DiGeorge syndrome critical region gene 2)
- DNAAF9 (dynein axonemal assembly factor 9)
- ENSG00000258311
- ESS2 (ess-2 spliceosome associated protein)
- EXT2 (exostosin glycosyltransferase 2)
- FANCA (FA complementation group A)
- GGT7 (gamma-glutamyltransferase 7)
- GJC1 (gap junction protein gamma 1)
- GON4L (gon-4 like)
- GPX3 (glutathione peroxidase 3)
- GRIK3 (glutamate ionotropic receptor kainate type subunit 3)
- INTS7 (integrator complex subunit 7)
- ISM2 (isthmin 2)
- KCNC3 (potassium voltage-gated channel subfamily C member 3)
- KCTD20 (potassium channel tetramerization domain containing 20)
- KIAA0513 (KIAA0513)
- KLF13 (KLF transcription factor 13)
- KLF3 (KLF transcription factor 3)
- LGI2 (leucine rich repeat LGI family member 2)
- LMX1A (LIM homeobox transcription factor 1 alpha)
- MAP3K9 (mitogen-activated protein kinase kinase kinase 9)
- MEF2D (myocyte enhancer factor 2D)
- MEMO1 (mediator of cell motility 1)
- METAP2 (methionyl aminopeptidase 2)
- MEX3C (mex-3 RNA binding family member C)
- MGAT3 (beta-1,4-mannosyl-glycoprotein 4-beta-N-acetylglucosaminyltransferase)
- MIP (major intrinsic protein of lens fiber)
- NAPB (NSF attachment protein beta)
- NFAT5 (nuclear factor of activated T cells 5)
- NUP43 (nucleoporin 43)
- PBX1 (PBX homeobox 1)
- RAN (RAN, member RAS oncogene family)
- RBFOX2 (RNA binding fox-1 homolog 2)
- RBM18 (RNA binding motif protein 18)
- RGP1 (RGP1 partner of RAB6A GEF complex)
- RNF44 (ring finger protein 44)
- ROCK1 (Rho associated coiled-coil containing protein kinase 1)
- SETD5 (SET domain containing 5)
- SLC43A2 (solute carrier family 43 member 2)
- SLC6A4 (solute carrier family 6 member 4)
- SLITRK4 (SLIT and NTRK like family member 4)
- SMARCD1 (SWI/SNF related BAF chromatin remodeling complex subunit D1)
- SRGAP1 (SLIT-ROBO Rho GTPase activating protein 1)
- STK25 (serine/threonine kinase 25)
- SUPT6H (SPT6 homolog, histone chaperone and transcription elongation factor)
- TET3 (tet methylcytosine dioxygenase 3)
- TP53INP2 (tumor protein p53 inducible nuclear protein 2)
- USP2 (ubiquitin specific peptidase 2)
- WNT2B (Wnt family member 2B)
- YOD1 (YOD1 deubiquitinase)
- ZHX3 (zinc fingers and homeoboxes 3)
- ZNRF2 (zinc and ring finger 2)

Predicted targets whose best site is 8mer (57):
- RYBP (RING1 and YY1 binding protein)
- MYPN (myopalladin)
- SERPINH1 (serpin family H member 1)
- SHPK (sedoheptulokinase)
- PTPRF (protein tyrosine phosphatase receptor type F)
- DLG4 (discs large MAGUK scaffold protein 4)
- NIPBL (NIPBL cohesin loading factor)
- CUEDC2 (CUE domain containing 2)
- MOCS1 (molybdenum cofactor synthesis 1)
- AP1G1 (adaptor related protein complex 1 subunit gamma 1)
- TAF1 (TATA-box binding protein associated factor 1)
- ZFX (zinc finger protein X-linked)
- RNF214 (ring finger protein 214)
- NCAN (neurocan)
- PHC1 (polyhomeotic homolog 1)
- GAN (gigaxonin)
- SP1 (Sp1 transcription factor)
- TMCC1 (transmembrane and coiled-coil domain family 1)
- KLF7 (KLF transcription factor 7)
- DBN1 (drebrin 1)
- PARVB (parvin beta)
- CBX6 (chromobox 6)
- HECW2 (HECT, C2 and WW domain containing E3 ubiquitin protein ligase 2)
- DAND5 (DAN domain BMP antagonist family member 5)
- ELAVL1 (ELAV like RNA binding protein 1)
- BRD2 (bromodomain containing 2)
- UNC5C (unc-5 netrin receptor C)
- GPR107 (G protein-coupled receptor 107)
- PCDH19 (protocadherin 19)
- ABRAXAS2 (abraxas 2, BRISC complex subunit)
- AMHR2 (anti-Mullerian hormone receptor type 2)
- FYN (FYN proto-oncogene, Src family tyrosine kinase)
- TMEM229B (transmembrane protein 229B)
- PSME3 (proteasome activator subunit 3)
- TMEM135 (transmembrane protein 135)
- FBXO11 (F-box protein 11)
- DGKH (diacylglycerol kinase eta)
- SEPTIN3 (septin 3)
- USP6NL (USP6 N-terminal like)
- CDS1 (CDP-diacylglycerol synthase 1)
- TAFA2 (TAFA chemokine like family member 2)
- ZBTB16 (zinc finger and BTB domain containing 16)
- ST6GAL2 (ST6 beta-galactoside alpha-2,6-sialyltransferase 2)
- ZNF532 (zinc finger protein 532)
- DCX (doublecortin)
- MCTS1 (MCTS1 re-initiation and release factor)
- SLCO3A1 (solute carrier organic anion transporter family member 3A1)
- PTPRD (protein tyrosine phosphatase receptor type D)
- CFAP73 (cilia and flagella associated protein 73)
- ARF3 (ARF GTPase 3)
- SOX1 (SRY-box transcription factor 1)
- VDAC1 (voltage dependent anion channel 1)
- ABL2 (ABL proto-oncogene 2, non-receptor tyrosine kinase)
- COL23A1 (collagen type XXIII alpha 1 chain)
- SAMD8 (sterile alpha motif domain containing 8)
- RCAN1 (regulator of calcineurin 1)
- PCYT1B (phosphate cytidylyltransferase 1B, choline)
